Organism: Gallus gallus
Source: miEAA, GO Annotations indirect mature

microRNAs (1):
- gga-miR-221-3p

microRNA set: transdifferentiation (GO:0060290)
